Gene set: GOBP_PROTEIN_NEDDYLATION
Species: Mus musculus
Database: MSigDB 2026.2.Mm, GO biological process
Description: protein neddylation
Exact source: GO:0045116

Members (20):
Cdkn2a, Cops9, Dcun1d1, Dcun1d2, Dcun1d3, Dcun1d4, Dcun1d5, Epas1, Hif1a, Nae1, Nedd8, Rbx1, Rnf7, Rnf7l, Rpl11, Rpl5, Trim40, Uba3, Ube2f, Ube2m
